# Porokeratosis, Disseminated Superficial Actinic, 3

Organism: Homo sapiens
Source: Rat Genome Database disease ontology annotations
Evidence codes: IAGP association of genotype and phenotype

Porokeratosis is a rare skin disorder characterized by one or more annular plaques with a surrounding raised horny border that spreads centrifugally. Variants of porokeratosis have been described that differ in morphologic shapes, distribution, and clinical course. However, several families with expression of more than one variant of porokeratosis among members, and individuals expressing more than one variant, have been reported, suggesting that the distinctions among these variants may be artificial. Disseminated superficial actinic porokeratosis (DSAP) is the most common subtype of porokeratosis. It is characterized by multiple small, annular, anhidrotic, keratotic lesions that are located predominantly on sun-exposed areas of the skin, such as the face, neck, and distal limbs. The lesions typically begin to develop in adolescence and reach near-complete penetrance by the third or fourth decade of life. POROK5 maps to chromosome 1p31. (OMIM)

Genes annotated directly (1):
- MVK (mevalonate kinase): IAGP from ClinVar

Identifier: DOID:9004920
Synonyms: DSAP3; POROK5; POROKERATOSIS 5, DISSEMINATED SUPERFICIAL ACTINIC TYPE
Parent terms: is a porokeratosis
